# nucleus organization

Organism: Homo sapiens
Source: miEAA, miRPathDB GO Biological process mature

microRNAs (11):
- hsa-miR-222-3p
- hsa-miR-125b-5p
- hsa-miR-9-5p
- hsa-miR-15b-5p
- hsa-miR-27a-3p
- hsa-miR-103a-3p
- hsa-miR-195-5p
- hsa-miR-4750-3p
- hsa-miR-935
- hsa-miR-31-5p
- hsa-miR-92a-3p
